GO term: MacAB-TolC complex
Species: Escherichia coli K-12
Database: Gene Ontology annotations
Description: The MacAB-TolC complex is a macrolide transporter complex found in E.coli and related gram-negative bacteria. Its transport activity is specific to macrolide compounds containing 14- and 15-membered lactones. It consists of the dimeric inner membrane ATPase MacB, the hexameric, periplasmic membrane fusion protein MacA and the trimeric outer membrane factor TolC.
Identifier: GO:1990196
Synonyms: macrolide transporter MacAB-TolC complex
Parent terms: is a macrolide transmembrane transporter complex
Aspect: cellular component
Evidence codes: IDA direct assay; IPI physical interaction

Genes annotated directly (3):
- macA (ABC-type tripartite efflux pump membrane fusion protein): part of, IDA PMID:28504659; IPI PMID:28504659
- macB (ABC-type tripartite efflux pump ATP binding/membrane subunit): part of, IDA PMID:28504659; IPI PMID:28504659
- tolC (outer membrane channel TolC): part of, IDA PMID:28504659; IPI PMID:28504659
